Disease: autosomal recessive spinocerebellar ataxia 2
Species: Saccharomyces cerevisiae S288C
Database: Alliance of Genome Resources disease annotations
Description: An autosomal recessive cerebellar ataxia that is characterized by juvenile onset of progressive cerebellar ataxia, axonal sensorimotor peripheral neuropathy, and increased serum alpha-fetoprotein, and has material basis in homozygous or compound heterozygous mutation in the senataxin gene on chromosome 9q34.
Identifier: DOID:0080061
Synonyms: Cerebellar Hypoplasia, Nonprogressive Norman Type; Cerebelloparenchymal Disorder III; congenital cerebellar granular cell hypoplasia and mental retardation; CPD3; CPD III; PMPCA-RELATED CONDITION
Parent terms: is a autosomal recessive cerebellar ataxia; is a primary cerebellar degeneration
Evidence codes: IEA electronic annotation

Associated genes (1):
- MAS2 (mitochondrial-processing protease subunit alpha): implicated via orthology, IEA based on PMPCA (Hsa)
